Organism: Homo sapiens
Source: MSigDB 2026.2.Hs, Human Phenotype Ontology

Members (23):
- ANAPC1 (anaphase promoting complex subunit 1)
- BHLHA9 (basic helix-loop-helix family member a9)
- BMPR1B (bone morphogenetic protein receptor type 1B)
- CHRNG (cholinergic receptor nicotinic gamma subunit)
- CHSY1 (chondroitin sulfate synthase 1)
- FGF9 (fibroblast growth factor 9)
- FGFR2 (fibroblast growth factor receptor 2)
- GDF5 (growth differentiation factor 5)
- GDF6 (growth differentiation factor 6)
- HOXD13 (homeobox D13)
- IHH (Indian hedgehog signaling molecule)
- MYH3 (myosin heavy chain 3)
- MYH8 (myosin heavy chain 8)
- NOG (noggin)
- PCNT (pericentrin)
- PTDSS1 (phosphatidylserine synthase 1)
- RECQL4 (RecQ like helicase 4)
- ROR2 (ROR family WNT receptor 2)
- SF3B4 (splicing factor 3b subunit 4)
- SLC26A2 (solute carrier family 26 member 2)
- TFAP2B (transcription factor AP-2 beta)
- TOP2B (DNA topoisomerase II beta)
- UBAP2L (ubiquitin associated protein 2 like)

Set: HP_SYNOSTOSIS_INVOLVING_DIGITS
Synostosis involving digits
Exact source: HP:0100262
